telencephalic ventricle
Danio rerio, ZFIN single-gene phenotypes, by affected structure or process

Identifier: ZFA:0000696
Synonyms: lateral ventricle; telencephalic vesicle; ventriculi telencephali 
Parent terms: is a anatomical entity; is a multi-tissue structure; part of telencephalon
Child terms with annotated genes: choroid plexus telencephalic ventricle (3)
Aspect: zebrafish anatomy

Genes whose perturbation gives this phenotype (10):
- foxj1b (forkhead box J1b): (increased size) foxj1b<sq5719/sq5719> ZDB-PUB-211006-9
- gmnc (geminin coiled-coil domain containing): (increased size) gmnc<sq34/sq34> ZDB-PUB-211006-9
- kif6 (kinesin family member 6): (dilated) kif6<gw326/gw326> ZDB-PUB-181127-83
- sart1 (spliceosome associated factor 1, recruiter of U4/U6.U5 tri-snRNP): (morphology) sart1<zf633/zf633>; sj2Tg ZDB-PUB-141127-2
- sfpq (splicing factor proline/glutamine-rich): (decreased size) WT + MO1-sfpq ZDB-PUB-070330-42; (decreased size) sfpq<tr241/tr241> ZDB-PUB-070330-42
- tsc2 (TSC complex subunit 2): (morphology) tsc2<vu242/vu242> (AB) ZDB-PUB-101027-19
- unm_zf629: (morphology) unm_zf629<zf629/zf629>; sj2Tg ZDB-PUB-141127-2
- unm_zf632: (morphology) unm_zf632<zf632/zf632>; sj2Tg ZDB-PUB-141127-2
- unm_zf634: (absent) unm_zf634<zf634/zf634>; sj2Tg ZDB-PUB-141127-2
- vwc2l (von Willebrand factor C domain containing 2 like): (morphology) WT + MO2-vwc2l ZDB-PUB-091101-10; (morphology) WT + MO1-vwc2l ZDB-PUB-091101-10

Further genes annotated to more specific terms (3):
unm_zf628, unm_zf630, unm_zf631
